Organism: Mus musculus
Source: MSigDB 2026.2.Mm, GO biological process

Members (16):
- Afdn (afadin, adherens junction formation factor)
- Ccdc85c (coiled-coil domain containing 85C)
- Cdh2 (cadherin 2)
- Emx1 (empty spiracles homeobox 1)
- Fgf10 (fibroblast growth factor 10)
- Gli3 (GLI-Kruppel family member GLI3)
- Gpr157 (G protein-coupled receptor 157)
- Hes1 (hes family bHLH transcription factor 1)
- Hes5 (hes family bHLH transcription factor 5)
- Lef1 (lymphoid enhancer binding factor 1)
- Lrp6 (low density lipoprotein receptor-related protein 6)
- Mettl14 (methyltransferase 14, N6-adenosine-methyltransferase subunit)
- Mettl3 (methyltransferase 3, N6-adenosine-methyltransferase complex catalytic subunit)
- Nfix (nuclear factor I/X)
- Rhoa (ras homolog family member A)
- Stat3 (signal transducer and activator of transcription 3)

Gene list: GOBP_RADIAL_GLIAL_CELL_DIFFERENTIATION
radial glial cell differentiation
Exact source: GO:0060019
